lipid composition variant
Caenorhabditis elegans, WormBase phenotype annotations

The constituent parts or ratio of elements that make up lipids are altered when compared to that of control animals.

Identifier: WBPhenotype:0000138
Parent terms: is a lipid metabolism variant
Child terms with annotated genes: phosphatidylinositol 3-phosphate levels reduced (12); excess fatty acids (3)

Genes whose perturbation gives this phenotype (78):
- elo-1 (Long chain fatty acid elongase 1): (allele) WBPaper00005233; (RNAi) WBPaper00005728; (RNAi) WBPaper00024532
- acox-1.1 (Acyl-coenzyme A oxidase acox-1.1): (RNAi) WBPaper00055040
- fat-1 (Omega-3 fatty acid desaturase fat-1): (allele) WBPaper00005233
- sacm-1L (Phosphatidylinositol-3-phosphatase SAC1): (RNAi) WBPaper00053879
- sbp-1 (Processed sterol regulatory element binding protein sbp-1): (RNAi) WBPaper00024532
- F41H10.3 (PHD-type domain-containing protein;RNA-directed RNA polymerase): (RNAi) WBPaper00037752
- pmt-1 (Phosphoethanolamine N-methyltransferase 1): (RNAi) WBPaper00048598
- acs-20 (long-chain-fatty-acid--CoA ligase): (allele) WBPaper00035868
- vps-34 (Phosphatidylinositol 3-kinase catalytic subunit type 3): (RNAi) WBPaper00035284
- pmt-2 (Phosphoethanolamine N-methyltransferase 2): (RNAi) WBPaper00048598
- C45E1.5 (FBA_2 domain-containing protein): (RNAi) WBPaper00036075
- mboa-6 (Lysophospholipid acyltransferase 5): (RNAi) WBPaper00032174
- bckd-1A (2-oxoisovalerate dehydrogenase subunit alpha;2-oxoisovalerate dehydrogenase subunit alpha, mitochondrial): (RNAi) WBPaper00024532
- elo-5 (Long chain fatty acid elongase 5): (RNAi) WBPaper00005728; (RNAi) WBPaper00037752; (RNAi) WBPaper00024532
- mdt-15 (Mediator of RNA polymerase II transcription subunit 15): (allele) WBPaper00045290; (RNAi) WBPaper00027365; (RNAi) WBPaper00045290
- F54H5.11 (ncRNA): (allele) WBPaper00039810
- W06D12.8 (ncRNA): (allele) WB:WBVar00249468
- R13H8.3 (ncRNA): (allele) WBPaper00032077
- Y43F4A.4 (2-oxoisovalerate dehydrogenase subunit alpha): (RNAi) WBPaper00024532
- fat-7 (Delta(9)-fatty-acid desaturase fat-7): (RNAi) WBPaper00029195; (RNAi) WBPaper00040998; (RNAi) WBPaper00025114
- pcyt-1 (Putative choline-phosphate cytidylyltransferase;choline-phosphate cytidylyltransferase): (RNAi) WBPaper00040386
- ctl-2 (Peroxisomal catalase 1): (allele) WBPaper00041478
- fat-3 (Delta(6)-fatty-acid desaturase fat-3;Fatty acid desaturase domain-containing protein): (allele) WBPaper00005233
- gstk-1 (Glutathione S-transferase kappa 1): (RNAi) WBPaper00035091
- ctl-1 (Catalase-2): (allele) WBPaper00041478
- hyl-2 (Ceramide synthase hyl-2): (allele) WBPaper00043981
- maoc-1 (MaoC-like domain-containing protein): (allele) WBPaper00035972
- fat-2 (Delta(12) fatty acid desaturase fat-2;Fatty acid desaturase): (allele) WBPaper00005233
- dbt-1 (Lipoamide acyltransferase component of branched-chain alpha-keto acid dehydrogenase complex, mitochondrial): (allele) WBPaper00048986; (RNAi) WBPaper00048986
- pqbp-1.1 (WW domain-containing protein): (allele) WBPaper00032449
- fat-5 (Delta(9)-fatty-acid desaturase fat-5): (allele) WB:WBVar00249468
- gstk-2 (Glutathione s-transferase kappa 2): (RNAi) WBPaper00035091
- sptl-1 (Serine palmitoyltransferase 1): (RNAi) WBPaper00024532
- fat-6 (Delta(9)-fatty-acid desaturase fat-6): (RNAi) WBPaper00045290
- nhr-64 (Nuclear hormone receptor family member nhr-64): (RNAi) WBPaper00036075
- Y54G11A.24: (allele) WBPaper00041478
- scrm-2 (Phospholipid scramblase): (RNAi) WBPaper00055040
- vha-6 (V-type proton ATPase 116 kDa subunit a 3): (RNAi) WBPaper00047025
- nhr-27 (Nuclear hormone receptor family member nhr-27): (allele) WBPaper00044247
- 21ur-15248 (ncRNA): (allele) WBPaper00040893
- daf-16 (Forkhead box protein O): (allele) WBPaper00032077
- dhs-28 (Ketoreductase domain-containing protein): (allele) WBPaper00035972
- pnk-1 (Pantothenate kinase;pantothenate kinase): (RNAi) WBPaper00024532
- crls-1 (Cardiolipin synthase (CMP-forming)): (allele) WBPaper00040537; (RNAi) WBPaper00040537
- nhr-80 (Nuclear hormone receptor family member nhr-80): (RNAi) WBPaper00027749
- ruvb-1 (RuvB-like 1): (RNAi) WBPaper00024532
- pdha-1 (Pyruvate dehydrogenase E1 component subunit alpha;putative pyruvate dehydrogenase E1 component subunit alpha, mitochondrial): (RNAi) WBPaper00040893; (RNAi) WBPaper00024532
- R13H8.6: (allele) WBPaper00032077
- acs-1 (Medium-chain acyl-CoA ligase ACSF2, mitochondrial): (allele) WBPaper00040893; (RNAi) WBPaper00040893; (RNAi) WBPaper00024532
- R13H8.4 (ncRNA): (allele) WBPaper00032077
- R13H8.5 (ncRNA): (allele) WBPaper00032077
- hif-1 (Hypoxia-inducible factor 1;PAS domain-containing protein): (RNAi) WBPaper00041478
- F53A3.7 (DNL-type domain-containing protein): (RNAi) WBPaper00032174
- fat-4 (Delta(5) fatty acid desaturase fat-4): (allele) WBPaper00005233
- nhr-81 (Nuclear receptor domain-containing protein): (RNAi) WBPaper00055040
- nhr-276 (Nuclear Hormone Receptor family): (RNAi) WBPaper00055040
- ucp-4 (UnCoupling Protein (mitochondrial substrate carrier)): (allele) WBPaper00040122
- mboa-7 (Membrane-bound acylglycerophosphatidylinositol O-acyltransferase mboa-7): (allele) WBPaper00041372
- Y87G2A.2 (Acyl-coenzyme A thioesterase 8): (RNAi) WBPaper00055040
- Y54G11A.22: (allele) WBPaper00041478
- acdh-11 (Acyl-CoA dehydrogenase family member 11): (allele) WBPaper00046830
- acox-1.4 (Acyl-coenzyme A oxidase acox-1.4): (RNAi) WBPaper00055040
- pept-1 (Peptide transporter family 1): (allele) WBPaper00035322
- nhr-49 (NR LBD domain-containing protein;Nuclear hormone receptor family member nhr-49): (allele) WBPaper00044247; (RNAi) WBPaper00025114; (RNAi) WBPaper00024532
- bris-1 (SEC7 domain-containing protein): (RNAi) WBPaper00053879
- daf-9 (3-ketosteroid oxygenase;Cytochrome P450): (allele) WBPaper00034639
- acs-22 (Very long-chain fatty acid transport protein;long-chain-fatty-acid--CoA ligase): (allele) WBPaper00035868
- paqr-2 (Adiponectin receptor protein): (allele) WBPaper00044247
- elo-6 (Long chain fatty acid elongase 6): (RNAi) WBPaper00024532
- daf-2 (Insulin-like receptor subunit beta;Protein kinase domain-containing protein;receptor protein-tyrosine kinase): (allele) WBPaper00032077
- ctl-3 (Catalase): (allele) WBPaper00041478
- elo-2 (Long chain fatty acid elongase 2): (RNAi) WBPaper00005728; (RNAi) WBPaper00032370; (RNAi) WBPaper00024532
- lagr-1 (putative ceramide synthase lagr-1): (allele) WBPaper00043981; (RNAi) WBPaper00055040
- sams-1 (putative S-adenosylmethionine synthase 1): (RNAi) WBPaper00040386
- hyl-1 (Ceramide synthase hyl-1;TLC domain-containing protein): (allele) WBPaper00043981
- cept-1 (diacylglycerol cholinephosphotransferase): (allele) WBPaper00044247; (RNAi) WBPaper00040386
- nhr-265 (Nuclear Hormone Receptor family): (RNAi) WBPaper00055040
- klf-3 (Kruppel-like factor 3): (allele) WBPaper00039810

Further genes annotated to more specific terms (12):
atg-13 atg-18 atg-3 atg-7 bec-1 epg-5 epg-6 epg-8 iglr-2 lgg-1 piki-1 T19E7.24
